Organism: Rattus norvegicus
Source: Gene Ontology annotations
Aspect: molecular function
Evidence codes: IEA electronic annotation; ISO sequence orthology

Genes annotated directly (1):
- Slc30a10 (solute carrier family 30, member 10): enables, IEA; ISO

GO term: calcium:manganese antiporter activity
Catalysis of the reaction: Ca2+(in) + Mn2+(out) = Ca2+(out) + Mn2+(in).
Identifier: GO:0140983
Synonyms: manganese:calcium antiporter activity
Parent terms: is a manganese ion transmembrane transporter activity; is a calcium:monoatomic cation antiporter activity
